# NAA38

Organism: Homo sapiens
Source: miEAA, NPInter mature

microRNAs (19):
- hsa-miR-2115-3p
- hsa-miR-337-3p
- hsa-miR-603
- hsa-miR-486-3p
- hsa-miR-4277
- hsa-miR-633
- hsa-miR-520d-3p
- hsa-miR-548x-3p
- hsa-miR-524-3p
- hsa-miR-888-3p
- hsa-miR-670-3p
- hsa-miR-561-3p
- hsa-miR-770-5p
- hsa-miR-600
- hsa-miR-34a-3p
- hsa-miR-136-3p
- hsa-miR-4328
- hsa-miR-4330
- hsa-miR-567
